IMMP2L (Homo sapiens): relations recorded in curated interaction databases

IMMP2L interacts with AARS2 (IntAct/BioGRID) [PMID 31617661]; AASS (IntAct/BioGRID) [PMID 31617661]; ABHD10 (IntAct/BioGRID) [PMID 31617661]; ACAA1 (IntAct/BioGRID) [PMID 31617661]; ACAD9 (IntAct/BioGRID) [PMID 31617661]; ACADM (IntAct/BioGRID) [PMID 31617661]; ACADSB (IntAct/BioGRID) [PMID 31617661]; ACADVL (IntAct/BioGRID) [PMID 31617661]; ACOT1 (IntAct/BioGRID) [PMID 31617661]; ACOT2 (IntAct/BioGRID) [PMID 31617661]; ACSS1 (IntAct/BioGRID) [PMID 31617661]; ACTR10 (IntAct/BioGRID) [PMID 31617661]; ADCK2 (IntAct/BioGRID) [PMID 31617661]; AFG3L2 (IntAct/BioGRID) [PMID 31617661]; AGPAT1 (IntAct/BioGRID) [PMID 31617661]; AIFM1 (IntAct/BioGRID) [PMID 31617661]; AK2 (IntAct/BioGRID) [PMID 31617661]; ALDH1L2 (IntAct/BioGRID) [PMID 31617661]; ALDH2 (IntAct/BioGRID) [PMID 31617661]; ALG6 (IntAct/BioGRID) [PMID 31617661]; ANKHD1 (BioGRID) [PMID 31617661]; ANKLE2 (IntAct/BioGRID) [PMID 31617661]; ANKRD28 (IntAct/BioGRID) [PMID 31617661]; ANKRD52 (IntAct/BioGRID) [PMID 31617661]; ANP32E (IntAct/BioGRID) [PMID 31617661].
IMMP2L interacts with APOOL (IntAct/BioGRID) [PMID 31617661]; ARF5 (IntAct/BioGRID) [PMID 31617661]; ARMC8 (IntAct/BioGRID) [PMID 31617661]; ATAD3A (IntAct/BioGRID) [PMID 31617661]; ATP5F1D (IntAct/BioGRID) [PMID 31617661]; ATP5PB (IntAct/BioGRID) [PMID 31617661]; ATPAF1 (IntAct/BioGRID) [PMID 31617661]; ATPAF2 (IntAct/BioGRID) [PMID 31617661]; AUP1 (IntAct/BioGRID) [PMID 31617661]; BCKDHA (IntAct/BioGRID) [PMID 31617661]; BCL2L13 (IntAct/BioGRID) [PMID 31617661]; BCS1L (IntAct/BioGRID) [PMID 31617661]; BEND3 (IntAct/BioGRID) [PMID 31617661]; BIRC6 (IntAct/BioGRID) [PMID 31617661]; BTAF1 (IntAct/BioGRID) [PMID 31617661]; C1QBP (IntAct/BioGRID) [PMID 31617661]; CA14 (BioGRID) [PMID 33961781]; CALR (IntAct/BioGRID) [PMID 31617661]; CALU (IntAct/BioGRID) [PMID 31617661]; CAMK2G (IntAct/BioGRID) [PMID 31617661]; CAPN2 (IntAct/BioGRID) [PMID 31617661]; CARS2 (IntAct/BioGRID) [PMID 31617661]; CBR1 (IntAct/BioGRID) [PMID 31617661]; CBR3 (IntAct/BioGRID) [PMID 31617661]; CDK5RAP1 (IntAct/BioGRID) [PMID 31617661].
IMMP2L interacts with CEPT1 (IntAct/BioGRID) [PMID 31617661]; CHAMP1 (IntAct/BioGRID) [PMID 31617661]; CHCHD3 (IntAct/BioGRID) [PMID 31617661]; CHTF18 (IntAct/BioGRID) [PMID 31617661]; CISD1 (IntAct/BioGRID) [PMID 31617661]; CISD2 (IntAct/BioGRID) [PMID 31617661]; CKMT1A (IntAct/BioGRID) [PMID 31617661]; CKMT1B (IntAct/BioGRID) [PMID 31617661]; CLINT1 (IntAct/BioGRID) [PMID 31617661]; CLPB (IntAct/BioGRID) [PMID 31617661]; CLPX (IntAct/BioGRID) [PMID 31617661]; CLUH (IntAct/BioGRID) [PMID 31617661]; COA7 (IntAct/BioGRID) [PMID 31617661]; COMMD4 (IntAct/BioGRID) [PMID 31617661]; COPS7A (IntAct/BioGRID) [PMID 31617661]; COQ5 (IntAct/BioGRID) [PMID 31617661]; COQ8B (IntAct/BioGRID) [PMID 31617661]; CORO7 (BioGRID) [PMID 31617661]; COX15 (IntAct/BioGRID) [PMID 31617661]; COX4I1 (IntAct/BioGRID) [PMID 31617661]; COX5A (IntAct/BioGRID) [PMID 31617661]; COX5B (IntAct/BioGRID) [PMID 31617661]; CPD (IntAct/BioGRID) [PMID 31617661]; CPOX (IntAct/BioGRID) [PMID 31617661]; CPS1 (IntAct/BioGRID) [PMID 31617661].
IMMP2L interacts with CSNK2A1 (IntAct/BioGRID) [PMID 31617661]; CUL4B (IntAct/BioGRID) [PMID 31617661]; CYC1 (IntAct/BioGRID) [PMID 31617661]; DAP3 (IntAct/BioGRID) [PMID 31617661]; DCLK1 (IntAct/BioGRID) [PMID 31617661]; DCXR (IntAct/BioGRID) [PMID 31617661]; DDA1 (IntAct/BioGRID) [PMID 31617661]; DHTKD1 (IntAct/BioGRID) [PMID 31617661]; DHX40 (IntAct/BioGRID) [PMID 31617661]; DHX57 (IntAct/BioGRID) [PMID 31617661]; DIAPH1 (IntAct/BioGRID) [PMID 31617661]; DIAPH3 (IntAct/BioGRID) [PMID 31617661]; DICER1 (IntAct/BioGRID) [PMID 31617661]; DLST (IntAct/BioGRID) [PMID 31617661]; DNAJC19 (IntAct/BioGRID) [PMID 31617661]; DOCK7 (IntAct/BioGRID) [PMID 31617661]; DYNLT1 (IntAct/BioGRID) [PMID 31617661]; EARS2 (IntAct/BioGRID) [PMID 31617661]; ECHS1 (IntAct/BioGRID) [PMID 31617661]; ECSIT (IntAct/BioGRID) [PMID 31617661]; EIF1AY (IntAct/BioGRID) [PMID 31617661]; EIF4G3 (IntAct/BioGRID) [PMID 31617661]; EIF5 (IntAct/BioGRID) [PMID 31617661]; ELOB (IntAct/BioGRID) [PMID 31617661]; ERAL1 (IntAct/BioGRID) [PMID 31617661].
IMMP2L interacts with ERP44 (IntAct/BioGRID) [PMID 31617661]; ESRRA (IntAct/BioGRID) [PMID 31617661]; ETFA (IntAct/BioGRID) [PMID 31617661]; EXD2 (IntAct/BioGRID) [PMID 31617661]; EXOC3 (IntAct/BioGRID) [PMID 31617661]; FAF2 (IntAct/BioGRID) [PMID 31617661]; FASTKD2 (IntAct/BioGRID) [PMID 31617661]; FASTKD5 (IntAct/BioGRID) [PMID 31617661]; FDFT1 (IntAct/BioGRID) [PMID 31617661]; FECH (IntAct/BioGRID) [PMID 31617661]; FLAD1 (IntAct/BioGRID) [PMID 31617661]; FOXRED1 (IntAct/BioGRID) [PMID 31617661]; FXR1 (IntAct/BioGRID) [PMID 31617661]; GATB (IntAct/BioGRID) [PMID 31617661]; GATC (IntAct/BioGRID) [PMID 31617661]; GATD1 (IntAct/BioGRID) [PMID 31617661]; GCAT (IntAct/BioGRID) [PMID 31617661]; GCDH (IntAct/BioGRID) [PMID 31617661]; GCLM (IntAct/BioGRID) [PMID 31617661]; GEMIN7 (IntAct/BioGRID) [PMID 31617661]; GFM1 (IntAct/BioGRID) [PMID 31617661]; GLRX5 (IntAct/BioGRID) [PMID 31617661]; GLS (IntAct/BioGRID) [PMID 31617661]; GOPC (IntAct/BioGRID) [PMID 31617661]; GPN3 (IntAct/BioGRID) [PMID 31617661].
IMMP2L interacts with GPT2 (IntAct/BioGRID) [PMID 31617661]; GRPEL1 (IntAct/BioGRID) [PMID 31617661]; GRSF1 (IntAct/BioGRID) [PMID 31617661]; GSTCD (IntAct/BioGRID) [PMID 31617661]; GTF3C2 (IntAct/BioGRID) [PMID 31617661]; GTPBP10 (IntAct/BioGRID) [PMID 31617661]; GTPBP3 (IntAct/BioGRID) [PMID 31617661]; GUCY1B1 (IntAct/BioGRID) [PMID 31617661]; GUF1 (IntAct/BioGRID) [PMID 31617661]; HARS2 (IntAct/BioGRID) [PMID 31617661]; HAUS6 (IntAct/BioGRID) [PMID 31617661]; HDAC6 (IntAct/BioGRID) [PMID 31617661]; HEATR3 (IntAct/BioGRID) [PMID 31617661]; HECTD1 (IntAct/BioGRID) [PMID 31617661]; HGH1 (IntAct/BioGRID) [PMID 31617661]; HINT2 (IntAct/BioGRID) [PMID 31617661]; HLA-A (BioGRID) [PMID 31617661]; HNRNPD (BioGRID) [PMID 15231747]; HNRNPH1 (BioGRID) [PMID 26760575]; HNRNPL (BioGRID) [PMID 28611215]; HSD17B4 (IntAct/BioGRID) [PMID 31617661]; HSPA9 (IntAct/BioGRID) [PMID 31617661]; HSPD1 (IntAct/BioGRID) [PMID 31617661]; HSPE1 (IntAct/BioGRID) [PMID 31617661]; IARS2 (IntAct/BioGRID) [PMID 31617661].
IMMP2L interacts with IBA57 (IntAct/BioGRID) [PMID 31617661]; IDH3A (IntAct/BioGRID) [PMID 31617661]; IFRD2 (IntAct/BioGRID) [PMID 31617661]; ILK (IntAct/BioGRID) [PMID 31617661]; IMMP1L (IntAct/BioGRID) [PMID 31617661]; IMMT (BioGRID) [PMID 31617661]; INPP5B (IntAct/BioGRID) [PMID 31617661]; INTS11 (IntAct/BioGRID) [PMID 31617661]; KBTBD6 (IntAct/BioGRID) [PMID 31617661]; KCMF1 (IntAct/BioGRID) [PMID 31617661]; KGD4 (IntAct/BioGRID) [PMID 31617661]; LACTB (IntAct/BioGRID) [PMID 31617661]; LARS2 (IntAct/BioGRID) [PMID 31617661]; LAS1L (IntAct/BioGRID) [PMID 31617661]; LETM1 (IntAct/BioGRID) [PMID 31617661]; LITAF (IntAct) [PMID 32814053]; LRPPRC (IntAct/BioGRID) [PMID 31617661]; LSG1 (IntAct/BioGRID) [PMID 31617661]; MAP2K3 (IntAct/BioGRID) [PMID 31617661]; MASTL (IntAct/BioGRID) [PMID 31617661]; MDH2 (IntAct/BioGRID) [PMID 31617661]; ME2 (IntAct/BioGRID) [PMID 31617661]; MED16 (IntAct/BioGRID) [PMID 31617661]; METAP1 (IntAct/BioGRID) [PMID 31617661]; MICU1 (IntAct/BioGRID) [PMID 31617661].
IMMP2L interacts with MICU2 (IntAct/BioGRID) [PMID 31617661]; MIPEP (IntAct/BioGRID) [PMID 31617661]; MIX23 (IntAct/BioGRID) [PMID 31617661]; MMAB (IntAct/BioGRID) [PMID 31617661]; MRM3 (IntAct/BioGRID) [PMID 31617661]; MRPL10 (IntAct/BioGRID) [PMID 31617661]; MRPL15 (IntAct/BioGRID) [PMID 31617661]; MRPL17 (IntAct/BioGRID) [PMID 31617661]; MRPL21 (IntAct/BioGRID) [PMID 31617661]; MRPL24 (IntAct/BioGRID) [PMID 31617661]; MRPL37 (IntAct/BioGRID) [PMID 31617661]; MRPL4 (IntAct/BioGRID) [PMID 31617661]; MRPL40 (IntAct/BioGRID) [PMID 31617661]; MRPL41 (IntAct/BioGRID) [PMID 31617661]; MRPL45 (BioGRID) [PMID 31617661]; MRPL46 (IntAct/BioGRID) [PMID 31617661]; MRPL47 (IntAct/BioGRID) [PMID 31617661]; MRPL48 (IntAct/BioGRID) [PMID 31617661]; MRPL50 (IntAct/BioGRID) [PMID 31617661]; MRPL55 (IntAct/BioGRID) [PMID 31617661]; MRPS10 (IntAct/BioGRID) [PMID 31617661]; MRPS11 (IntAct/BioGRID) [PMID 31617661]; MRPS16 (IntAct/BioGRID) [PMID 31617661]; MRPS18C (IntAct/BioGRID) [PMID 31617661]; MRPS2 (IntAct/BioGRID) [PMID 31617661].
IMMP2L interacts with MRPS22 (IntAct/BioGRID) [PMID 31617661]; MRPS23 (IntAct/BioGRID) [PMID 31617661]; MRPS24 (IntAct/BioGRID) [PMID 31617661]; MRPS25 (IntAct/BioGRID) [PMID 31617661]; MRPS26 (IntAct/BioGRID) [PMID 31617661]; MRPS27 (IntAct/BioGRID) [PMID 31617661]; MRPS31 (IntAct/BioGRID) [PMID 31617661]; MRPS34 (IntAct/BioGRID) [PMID 31617661]; MRPS35 (IntAct/BioGRID) [PMID 31617661]; MRPS5 (IntAct/BioGRID) [PMID 31617661]; MRPS6 (IntAct/BioGRID) [PMID 31617661]; MRPS7 (IntAct/BioGRID) [PMID 31617661]; MRPS9 (IntAct/BioGRID) [PMID 31617661]; MRS2 (IntAct/BioGRID) [PMID 31617661]; MSTO1 (IntAct/BioGRID) [PMID 31617661]; MT-ND4 (IntAct/BioGRID) [PMID 31617661]; MTARC2 (IntAct/BioGRID) [PMID 31617661]; MTHFD1L (IntAct/BioGRID) [PMID 31617661]; MTIF2 (IntAct/BioGRID) [PMID 31617661]; MTMR9 (IntAct/BioGRID) [PMID 31617661]; MTNAP1 (IntAct/BioGRID) [PMID 31617661]; MTPAP (IntAct/BioGRID) [PMID 31617661]; MTX2 (IntAct/BioGRID) [PMID 31617661]; MYL12B (IntAct/BioGRID) [PMID 31617661]; NDUFA12 (IntAct/BioGRID) [PMID 31617661].
IMMP2L interacts with NDUFA2 (IntAct/BioGRID) [PMID 31617661]; NDUFA5 (IntAct/BioGRID) [PMID 31617661]; NDUFA6 (IntAct/BioGRID) [PMID 31617661]; NDUFA8 (IntAct/BioGRID) [PMID 31617661]; NDUFA9 (IntAct/BioGRID) [PMID 31617661]; NDUFAF1 (IntAct/BioGRID) [PMID 31617661]; NDUFAF2 (IntAct/BioGRID) [PMID 31617661]; NDUFAF3 (IntAct/BioGRID) [PMID 31617661]; NDUFAF4 (IntAct/BioGRID) [PMID 31617661]; NDUFAF5 (IntAct/BioGRID) [PMID 31617661]; NDUFAF7 (IntAct/BioGRID) [PMID 31617661]; NDUFS1 (IntAct/BioGRID) [PMID 31617661]; NDUFS2 (IntAct/BioGRID) [PMID 31617661]; NDUFS3 (IntAct/BioGRID) [PMID 31617661]; NDUFS4 (IntAct/BioGRID) [PMID 31617661]; NDUFS6 (IntAct/BioGRID) [PMID 31617661]; NDUFS7 (IntAct/BioGRID) [PMID 31617661]; NDUFS8 (IntAct/BioGRID) [PMID 31617661]; NDUFV1 (IntAct/BioGRID) [PMID 31617661]; NDUFV2 (IntAct/BioGRID) [PMID 31617661]; NDUFV3 (IntAct/BioGRID) [PMID 31617661]; NEDD8 (IntAct/BioGRID) [PMID 31617661]; NFS1 (IntAct/BioGRID) [PMID 31617661]; NIPSNAP1 (IntAct/BioGRID) [PMID 31617661]; NME4 (IntAct/BioGRID) [PMID 31617661].
IMMP2L interacts with NOA1 (IntAct/BioGRID) [PMID 31617661]; NOL9 (IntAct/BioGRID) [PMID 31617661]; NR2F2 (IntAct/BioGRID) [PMID 31617661]; NRDC (IntAct/BioGRID) [PMID 31617661]; NT5C3A (IntAct/BioGRID) [PMID 31617661]; NT5DC2 (IntAct/BioGRID) [PMID 31617661]; NUCB2 (IntAct/BioGRID) [PMID 31617661]; NUDT19 (IntAct/BioGRID) [PMID 31617661]; NUP214 (IntAct/BioGRID) [PMID 31617661]; NUP37 (IntAct/BioGRID) [PMID 31617661]; NUP62 (IntAct/BioGRID) [PMID 31617661]; NUP88 (IntAct/BioGRID) [PMID 31617661]; OGDH (IntAct/BioGRID) [PMID 31617661]; OMA1 (IntAct/BioGRID) [PMID 31617661]; OPA1 (IntAct/BioGRID) [PMID 31617661]; OPA3 (IntAct/BioGRID) [PMID 31617661]; ORC2 (IntAct) [PMID 31617661]; OSTF1 (IntAct/BioGRID) [PMID 31617661]; OXA1L (IntAct/BioGRID) [PMID 31617661]; P4HB (IntAct/BioGRID) [PMID 31617661]; PARD3 (IntAct/BioGRID) [PMID 31617661]; PARL (IntAct/BioGRID) [PMID 31617661]; PCK2 (IntAct/BioGRID) [PMID 31617661]; PDE12 (IntAct/BioGRID) [PMID 31617661]; PDIA4 (IntAct/BioGRID) [PMID 31617661].
IMMP2L interacts with PDPK1 (IntAct/BioGRID) [PMID 31617661]; PDPR (IntAct/BioGRID) [PMID 31617661]; PDS5A (IntAct/BioGRID) [PMID 31617661]; PEG10 (IntAct/BioGRID) [PMID 31617661]; PEX1 (IntAct) [PMID 31617661]; PIGT (IntAct/BioGRID) [PMID 31617661]; PIH1D1 (IntAct/BioGRID) [PMID 31617661]; PIK3R1 (IntAct/BioGRID) [PMID 31617661]; PITRM1 (IntAct/BioGRID) [PMID 31617661]; PKHD1 (BioGRID) [PMID 31617661]; PNPT1 (IntAct/BioGRID) [PMID 31617661]; POLDIP2 (IntAct/BioGRID) [PMID 31617661]; POLG (IntAct/BioGRID) [PMID 31617661]; POLR1D (IntAct/BioGRID) [PMID 31617661]; POLR2A (IntAct/BioGRID) [PMID 31617661]; POLR2C (IntAct/BioGRID) [PMID 31617661]; POLR2L (IntAct/BioGRID) [PMID 31617661]; POLRMT (IntAct/BioGRID) [PMID 31617661]; PPA2 (IntAct/BioGRID) [PMID 31617661]; PPIF (IntAct/BioGRID) [PMID 31617661]; PPOX (IntAct/BioGRID) [PMID 31617661]; PPP1R12A (IntAct/BioGRID) [PMID 31617661]; PPP4C (IntAct/BioGRID) [PMID 31617661]; PRDX3 (IntAct/BioGRID) [PMID 31617661]; PREPL (IntAct/BioGRID) [PMID 31617661].
IMMP2L interacts with PRKAG1 (IntAct/BioGRID) [PMID 31617661]; PRKCA (IntAct/BioGRID) [PMID 31617661]; PRMT3 (IntAct/BioGRID) [PMID 31617661]; PRORP (IntAct/BioGRID) [PMID 31617661]; PSPC1 (IntAct/BioGRID) [PMID 31617661]; PTCD3 (IntAct/BioGRID) [PMID 31617661]; PTPMT1 (IntAct/BioGRID) [PMID 31617661]; PYCR1 (IntAct/BioGRID) [PMID 31617661]; PYCR2 (IntAct/BioGRID) [PMID 31617661]; QRICH1 (IntAct/BioGRID) [PMID 31617661]; QRSL1 (IntAct/BioGRID) [PMID 31617661]; RABGAP1 (IntAct/BioGRID) [PMID 31617661]; RAC1 (IntAct/BioGRID) [PMID 31617661]; RAP1A (IntAct/BioGRID) [PMID 31617661]; RCN1 (IntAct/BioGRID) [PMID 31617661]; RICTOR (IntAct/BioGRID) [PMID 31617661]; RNASEH2A (IntAct/BioGRID) [PMID 31617661]; RNF14 (IntAct/BioGRID) [PMID 31617661]; RNH1 (IntAct/BioGRID) [PMID 31617661]; RPAP3 (IntAct/BioGRID) [PMID 31617661]; RPL35A (IntAct/BioGRID) [PMID 31617661]; RPS27 (IntAct/BioGRID) [PMID 31617661]; RPTOR (IntAct/BioGRID) [PMID 31617661]; RRAGB (IntAct/BioGRID) [PMID 31617661]; RRM1 (IntAct/BioGRID) [PMID 31617661].
IMMP2L interacts with RTN4IP1 (IntAct/BioGRID) [PMID 31617661]; SAMM50 (IntAct/BioGRID) [PMID 31617661]; SDHA (IntAct/BioGRID) [PMID 31617661]; SDHB (IntAct/BioGRID) [PMID 31617661]; SELENOO (IntAct/BioGRID) [PMID 31617661]; SGPL1 (IntAct/BioGRID) [PMID 31617661]; SHMT2 (IntAct/BioGRID) [PMID 31617661]; SIRT1 (IntAct/BioGRID) [PMID 31617661]; SIRT2 (IntAct/BioGRID) [PMID 31617661]; SLC25A12 (IntAct/BioGRID) [PMID 31617661]; SLC25A19 (IntAct/BioGRID) [PMID 31617661]; SLC25A4 (IntAct/BioGRID) [PMID 31617661]; SLC27A4 (IntAct/BioGRID) [PMID 31617661]; SLC30A9 (IntAct/BioGRID) [PMID 31617661]; SLIRP (IntAct/BioGRID) [PMID 31617661]; SLK (IntAct) [PMID 31617661]; SMS (IntAct) [PMID 31617661]; SPDEF (IntAct/BioGRID) [PMID 30021884]; SPTLC1 (IntAct/BioGRID) [PMID 31617661]; SSBP1 (IntAct/BioGRID) [PMID 31617661]; SUCLA2 (IntAct/BioGRID) [PMID 31617661]; SUCLG2 (IntAct/BioGRID) [PMID 31617661]; SUPV3L1 (IntAct/BioGRID) [PMID 31617661]; TACO1 (IntAct/BioGRID) [PMID 31617661]; TBCD (IntAct/BioGRID) [PMID 31617661].
IMMP2L interacts with TBK1 (IntAct/BioGRID) [PMID 31617661]; TBRG4 (IntAct/BioGRID) [PMID 31617661]; TEFM (IntAct/BioGRID) [PMID 31617661]; TFAM (IntAct/BioGRID) [PMID 31617661]; THEM4 (IntAct/BioGRID) [PMID 31617661]; TIMM13 (IntAct/BioGRID) [PMID 31617661]; TIMM21 (IntAct/BioGRID) [PMID 31617661]; TIMM44 (IntAct/BioGRID) [PMID 31617661]; TIMMDC1 (IntAct/BioGRID) [PMID 31617661]; TMEM109 (IntAct/BioGRID) [PMID 31617661]; TMEM126B (IntAct/BioGRID) [PMID 31617661]; TMLHE (IntAct/BioGRID) [PMID 31617661]; TMX3 (IntAct/BioGRID) [PMID 31617661]; TOMM20 (IntAct/BioGRID) [PMID 31617661]; TOMM70 (IntAct/BioGRID) [PMID 31617661]; TTC19 (IntAct/BioGRID) [PMID 31617661]; TUBGCP4 (IntAct/BioGRID) [PMID 31617661]; TWNK (IntAct/BioGRID) [PMID 31617661]; UBAP2L (IntAct/BioGRID) [PMID 31617661]; UBR4 (IntAct/BioGRID) [PMID 31617661]; UBR5 (IntAct/BioGRID) [PMID 31617661]; UFD1 (IntAct/BioGRID) [PMID 31617661]; UGGT1 (IntAct/BioGRID) [PMID 31617661]; UPF1 (IntAct/BioGRID) [PMID 31617661]; USP30 (IntAct/BioGRID) [PMID 31617661].
IMMP2L interacts with VARS2 (IntAct/BioGRID) [PMID 31617661]; VPS13A (IntAct/BioGRID) [PMID 31617661]; VPS16 (IntAct/BioGRID) [PMID 31617661]; VPS18 (IntAct/BioGRID) [PMID 31617661]; VPS26B (IntAct/BioGRID) [PMID 31617661]; VPS53 (IntAct/BioGRID) [PMID 31617661]; VWA8 (IntAct/BioGRID) [PMID 31617661]; WAPL (IntAct/BioGRID) [PMID 31617661]; WDHD1 (IntAct/BioGRID) [PMID 31617661]; WIPI2 (IntAct/BioGRID) [PMID 31617661]; WRNIP1 (IntAct/BioGRID) [PMID 31617661]; YME1L1 (IntAct/BioGRID) [PMID 31617661]; YTHDC2 (IntAct/BioGRID) [PMID 31617661]; ZMYM4 (IntAct/BioGRID) [PMID 31617661]; ZZEF1 (IntAct/BioGRID) [PMID 31617661].
IMMP2L is in a complex with IMMP1L (IntAct) [PMID 14681455, 32443488].